MIR9-3 (Homo sapiens): relations recorded in curated interaction databases

MIR9-3 interacts with ADARB1 (BioGRID) [PMID 28431233]; APOBEC3B (BioGRID) [PMID 28431233]; ATF1 (BioGRID) [PMID 28431233]; CRTAP (BioGRID) [PMID 28431233]; DARS1 (BioGRID) [PMID 28431233]; DDX1 (BioGRID) [PMID 28431233]; DDX21 (BioGRID) [PMID 28431233]; DDX3X (BioGRID) [PMID 28431233]; EIF2AK2 (BioGRID) [PMID 28431233]; EPRS1 (BioGRID) [PMID 28431233]; ERAL1 (BioGRID) [PMID 28431233]; FAM98A (BioGRID) [PMID 28431233]; FIP1L1 (BioGRID) [PMID 28431233]; FUS (BioGRID) [PMID 28431233]; HNRNPA0 (BioGRID) [PMID 28431233]; HNRNPA1 (BioGRID) [PMID 28431233]; HNRNPA2B1 (BioGRID) [PMID 28431233]; HNRNPA3 (BioGRID) [PMID 28431233]; HNRNPF (BioGRID) [PMID 28431233]; HNRNPH1 (BioGRID) [PMID 28431233]; HNRNPH2 (BioGRID) [PMID 28431233]; HNRNPH3 (BioGRID) [PMID 28431233]; HNRNPK (BioGRID) [PMID 28431233]; HNRNPL (BioGRID) [PMID 28431233]; HNRNPM (BioGRID) [PMID 28431233].
MIR9-3 interacts with HNRNPR (BioGRID) [PMID 28431233]; IARS1 (BioGRID) [PMID 28431233]; IGF2BP1 (BioGRID) [PMID 28431233]; IGF2BP2 (BioGRID) [PMID 28431233]; IGF2BP3 (BioGRID) [PMID 28431233]; KARS1 (BioGRID) [PMID 28431233]; LARP7 (BioGRID) [PMID 28431233]; LARS1 (BioGRID) [PMID 28431233]; LRPPRC (BioGRID) [PMID 28431233]; MARS1 (BioGRID) [PMID 28431233]; MATR3 (BioGRID) [PMID 28431233]; MSI2 (BioGRID) [PMID 28431233]; NONO (BioGRID) [PMID 28431233]; P3H1 (BioGRID) [PMID 28431233]; PDCD11 (BioGRID) [PMID 28431233]; PRMT1 (BioGRID) [PMID 28431233]; PTBP1 (BioGRID) [PMID 28431233]; PUF60 (BioGRID) [PMID 28431233]; PUM1 (BioGRID) [PMID 28431233]; QARS1 (BioGRID) [PMID 28431233]; RARS1 (BioGRID) [PMID 28431233]; RBFOX2 (BioGRID) [PMID 28431233]; RBM14 (BioGRID) [PMID 28431233]; RBM14-RBM4 (BioGRID) [PMID 28431233]; RBM4 (BioGRID) [PMID 28431233].
MIR9-3 interacts with RTCB (BioGRID) [PMID 28431233]; SF3B1 (BioGRID) [PMID 28431233]; SF3B3 (BioGRID) [PMID 28431233]; SFPQ (BioGRID) [PMID 28431233]; STRBP (BioGRID) [PMID 28431233]; SUGP2 (BioGRID) [PMID 28431233]; SYMPK (BioGRID) [PMID 28431233]; SYNCRIP (BioGRID) [PMID 28431233]; TAF15 (BioGRID) [PMID 28431233]; TRA2B (BioGRID) [PMID 28431233]; UPF1 (BioGRID) [PMID 28431233]; UTP20 (BioGRID) [PMID 28431233]; YBX1 (BioGRID) [PMID 28431233]; YBX2 (BioGRID) [PMID 28431233]; YBX3 (BioGRID) [PMID 28431233]; ZFR (BioGRID) [PMID 28431233]; ZNF346 (BioGRID) [PMID 28431233]; ZNF385A (BioGRID) [PMID 28431233].